Organism: Homo sapiens
Source: DoRothEA, low-confidence levels D and E
Confidence scale: A (highest, curated) to E (lowest, predicted from motifs or co-expression)

Confidence E, negative mode of regulation (1):
- E2F1 (E2F transcription factor 1)

Confidence E, positive mode of regulation (739):
A2ML1, ABAT, ABCA10, ABCA13, ABCC3, ABHD15, ACP3, ADAMTSL1, AGR3, AHCYL2, AKR1C4, ALDH6A1, AMIGO1, AMMECR1, AMN, ANKEF1, ANKRD37, ANKRD39, ANKS1B, ANLN, ANO9, ANXA6, AOC1, AP1S1, APEH,
APOBEC3B, ARHGAP11A, ARHGAP11B, ARL11, ARMC6, ARSF, ASF1B, ASPM, ATAD2, ATAD3A, ATF7, ATN1, ATP2B3, ATP5IF1, AURKA, AURKB, B3GNT3, BAZ1B, BAZ2B, BIRC5, BLM, BLNK, BLTP1, BNC2, BOLL,
BORA, BRCA1, BRCA2, BRD2, BRI3BP, BRIP1, BRMS1L, BRPF3, BUB1, BUB1B, BUD13, C18orf63, C19orf33, C19orf73, C1orf54, C1QTNF7, C21orf58, C22orf31, C22orf46P, C2orf78, C5orf34, CASP3, CATSPER4, CBLN3, CCDC148,
CCDC150, CCDC34, CCDC77, CCDC90B, CCNA2, CCNB1, CCNB1IP1, CCNB2, CCND1, CCNE1, CCNF, CCRL2, CD320, CDC20, CDC23, CDC25A, CDC25C, CDC45, CDC6, CDCA2, CDCA3, CDCA5, CDCA7, CDCA8, CDCP1,
CDK1, CDKN1A, CDKN2B, CDKN3, CDT1, CEACAM1, CELF1, CELSR1, CENPA, CENPE, CENPF, CENPI, CENPK, CENPM, CENPN, CENPO, CENPU, CENPW, CEP55, CEP85, CEP85L, CFAP206, CHAF1A, CHAF1B, CHEK1,
CHODL, CHRD, CHST5, CIP2A, CISD1, CIT, CKAP2, CKAP2L, CKAP4, CKS2, CLCA2, CLCNKB, CLIC2, CLSPN, CLUH, CNFN, CNN3, CNNM1, CORO2A, COXFA4L3, CREM, CSTA, CTNNBL1, CTSS, CXCR2,
CXorf51B, CYBB, CYP2E1, CYP2J2, CYP2S1, DAGLB, DARS2, DAXX, DBF4, DBI, DCUN1D1, DDB2, DDIAS, DDX5, DDX55, DEF6, DEFA1, DEFA3, DENND2D, DENND4C, DEPDC1, DEPDC1B, DGCR8, DGKD, DHFR,
DHRS7B, DHX30, DHX40, DIAPH3, DIO3, DLGAP5, DNAAF9, DOCK2, DOP1B, DPP3, DQX1, DSG3, DTL, DTX3L, E2F2, E2F7, EAF1, EBNA1BP2, ECT2, EDA2R, EDARADD, EFCAB11, ELP4, EME1, EML2,
ENO2, EP300, EPC1, EPHB4, EPHX3, EPYC, ERC1, ERCC6L, ERG, ESCO2, ESPL1, ESR1, ESRP2, ETV4, EXO1, EXOG, EZH2, FAABTP, FAAH, FABP5, FAM111B, FAM178B, FANCA, FANCD2, FANCI,
FBXL15, FBXO16, FBXO43, FCGBP, FCGRT, FCRLB, FDPS, FEN1, FERMT1, FIGNL1, FIP1L1, FLT3LG, FOXM1, FRMD7, FRMPD2, FRRS1, FRYL, GABARAP, GALE, GALNT5, GALNT6, GCNT2, GEN1, GGH, GINS1,
GINS2, GINS4, GLTP, GMDS, GMIP, GMNN, GNA15, GOT1, GPAT2, GRHL2, GSDMC, GSN, GSS, GTPBP1, GTSE1, H2AZ1, H4C9, HAND2, HAS2, HASPIN, HAUS4, HCRTR1, HELLS, HINFP, HJURP,
HK3, HMCN1, HMGA1, HMGB2, HMGB3, HMMR, HNRNPF, HORMAD1, HPDL, HROB, HS3ST5, HSD17B4, HSD17B8, HSDL2, HSPB1, HTR6, ICAM4, IDH2, IFITM5, IGSF9, IKBKE, IL22RA1, IL2RA, IL6ST, INCENP,
INPPL1, INTS14, INTS7, IPO9, IQANK1, IQGAP1, IQGAP3, IRF5, IRS4, ITGB6, JPT1, KAAG1, KCNC1, KCNE3, KCNK10, KCNN1, KCNN2, KCNQ1, KCTD5, KDM5A, KGD4, KHNYN, KIF11, KIF13B, KIF14,
KIF15, KIF18A, KIF18B, KIF20A, KIF20B, KIF22, KIF23, KIF24, KIF2C, KIF4A, KIFC1, KLHL3, KLK3, KNL1, KNSTRN, KNTC1, KREMEN2, L1CAM, LAMB3, LARP7, LDB2, LDLRAD2, LGALS1, LGALS16, LGALS3BP,
LGALS9, LGALS9C, LILRB1, LIN52, LMAN2L, LMBRD1, LMNB1, LPAR3, LPAR5, LRGUK, LRRC37A3, LRRC37B, LRRC4, LRRK1, LTBP4, LYRM2, LYZ, MACC1, MACROH2A2, MAD2L1, MAP1LC3A, MAP2K6, MAPK8IP1, MARCHF5, MASTL,
MBD6, MCM10, MCM2, MCM4, MCM5, MCU, MDH1, ME3, MED9, MELK, METRNL, MEX3C, MFAP1, MFGE8, MGME1, MICU1, MKI67, MLPH, MLXIPL, MMS22L, MND1, MOV10, MRPS25, MRPS33, MS4A10,
MS4A15, MST1R, MTFR1, MTFR2, MTHFD1, MTRF1L, MVB12B, MYADML2, MYB, MYBL2, MYC, MYD88, MYO18B, MYO1F, MZB1, NAT1, NAV2, NCAPD3, NCAPG, NCAPG2, NCAPH, NCKAP5L, NCOA3, NDC80, NDUFC1,
NECTIN1, NEK2, NFE2L2, NFYA, NFYC, NHERF1, NINJ2, NIPSNAP1, NOG, NOX4, NPAS3, NPL, NQO1, NTNG1, NUF2, NUSAP1, NXPH2, ODAD3, OIP5, OLIG3, OR13G1, OR4C15, ORC1, ORC6, OXGR1,
OXR1, P3H2, PABIR3, PAPSS1, PAQR4, PARP15, PARPBP, PASK, PAXBP1, PBK, PBX2, PCDHGB3, PCLAF, PCNA, PCSK4, PCSK9, PDCD1LG2, PDE1A, PDE4B, PDGFRA, PGD, PGLYRP3, PHF19, PI4K2A, PIF1,
PIGN, PIGR, PIK3C2B, PIMREG, PKIA, PKMYT1, PKP4, PLAC8, PLEK2, PLEKHG1, PLK1, PLK4, PLS1, PLXDC2, PLXNA3, PMFBP1, POC1A, POLE2, POLQ, PPFIA3, PPP1R14C, PPP1R42, PPP2R2C, PRC1, PRIM1,
PRKACG, PRKCSH, PRKDC, PRKN, PRR11, PRSS16, PRSS21, PSD, PTPN6, PTPRR, PTTG1, PYCARD, PZP, RAB27B, RAB2A, RABL6, RACGAP1, RAD51, RAD51AP1, RAD54B, RAD54L, RAD9B, RANBP1, RANBP3, RAP2B,
RARA, RBM47, RCC2, REEP6, RFX5, RGS10, RGS13, RGS14, RHBDL2, RIBC1, RIBC2, RILP, RMI2, RNF121, RNF182, RNF32, RPL17-C18orf32, RPS20, RPS6KA1, RPS6KA3, RRM1, RRM2, RRN3, RSRC2, RTKN2,
RUNX1, SACK1D, SAMD13, SAPCD2, SAV1, SCIMP, SCMH1, SEC16A, SEMA6D, SEPTIN9, SERPINA6, SERPINE2, SFN, SGO1, SGO2, SH3D19, SH3KBP1, SH3RF2, SHCBP1, SHMT1, SHPRH, SHROOM1, SIGLEC14, SIK2, SIRT3,
SIX6, SKA1, SKA3, SKAP2, SLBP, SLC12A5, SLC12A8, SLC1A5, SLC22A2, SLC28A3, SLC38A1, SLC4A5, SLC51A, SLC52A3, SLC6A16, SLFN13, SLTM, SMC2, SMC4, SNAPC5, SNX10, SNX21, SORD, SOX21, SP100,
SP140L, SP7, SPACA6, SPAG5, SPC24, SPC25, SPDYA, SPIRE1, SREK1, SRGN, SRR, SRSF1, SSTR3, SSX1, SSX2, SSX3, SSX4B, SSX5, SSX7, ST3GAL4, STAC3, STAG1, STAG2, STIL, STMN1,
STMP1, STT3A, STXBP6, STYK1, SUGP2, SUOX, SUZ12, SYK, SYNE2, TACC2, TACC3, TAL1, TAOK3, TBC1D1, TBC1D3F, TBC1D3L, TCF19, TDP1, TEAD3, TECPR2, TEDC2, TESMIN, TEX28, TFAP2E, TFDP1,
TFG, TFR2, THOC2, TIAM2, TICRR, TK1, TMCC2, TMCC3, TMEM102, TMEM120A, TMEM121, TNFRSF11A, TNFSF11, TOP2A, TOR3A, TP53I13, TP53RK, TP73, TPD52L2, TPM3, TPP1, TPX2, TRIM14, TRIP13, TRMT112,
TRMT2A, TROAP, TSGA10, TSHZ1, TSPYL2, TTC39A, TTC7A, TTK, TTLL4, TTLL5, TUB, TUBA3C, TUBA3D, TUBA3E, TXNDC17, TYMS, UBE2C, UBE2T, UCP2, UFD1, UHRF1, UPB1, USP32, USP47, USP8,
VAMP8, VAV3, VDR, VEZF1, VGLL1, VRK1, WASHC3, WDHD1, WDPCP, WDR62, WDR76, WDR82, WDR90, WEE1, WHRN, WIPF1, WNT5B, XIRP1, XRCC2, YME1L1, ZCWPW1, ZDHHC13, ZEB1, ZFP36L1, ZGRF1,
ZIC4, ZMYM3, ZMYND19, ZNF354B, ZNF367, ZNF395, ZNF460, ZNF502, ZNF599, ZNF727, ZNF827, ZWILCH, ZWINT, ZYG11B

Transcription factor: E2F8 (E2F transcription factor 8)
